Organism: Rattus norvegicus
Source: Gene Ontology annotations
Aspect: biological process
Evidence codes: IEA electronic annotation; ISO sequence orthology

Genes annotated directly (3):
- Fbln1 (fibulin 1): involved in, ISO
- Fn1 (fibronectin 1): involved in, ISO
- Stk4 (serine/threonine kinase 4): involved in, IEA; ISO

GO term: positive regulation of substrate-dependent cell migration, cell attachment to substrate
Any process that activates or increases the frequency, rate or extent of substrate-dependent cell migration, cell attachment to substrate.
Identifier: GO:1904237
Synonyms: positive regulation of substrate-bound cell migration, cell attachment to substrate; up regulation of substrate-bound cell migration, cell attachment to substrate; up regulation of substrate-dependent cell migration, cell attachment to substrate; up-regulation of substrate-bound cell migration, cell attachment to substrate; up-regulation of substrate-dependent cell migration, cell attachment to substrate; upregulation of substrate-bound cell migration, cell attachment to substrate
Parent terms: is a positive regulation of cell-substrate adhesion; is a positive regulation of cell migration; is a regulation of substrate-dependent cell migration, cell attachment to substrate
Regulates: positively regulates substrate-dependent cell migration, cell attachment to substrate
